Organism: Homo sapiens
Source: Enrichr library Rummagene transcription factors
Set type: gene sets mined from supplementary tables of open-access papers
Resource: https://rummagene.com/

Genes (1054):
GRHPR, SFI1, CD34, SH3BGRL, KCNAB2, CALU, ITM2C, PIM2, MFAP4, CLEC2L, DCUN1D5, CRABP1, CNGA2, PNMA8B, DENND6B, ATP13A1, STMN3, BAIAP2L1, LDLRAD3, COX4I1, ETS1, LYPLA2, SERPINB7, SERF2, AQP1,
GPC1, GPATCH3, NCKAP5, PIP4P1, DPYSL5, TBC1D10C, GOLM2, RPS14, LOX, UBXN11, TCIM, SPAG6, WDFY4, CCDC28A, MGAT3, LDHD, SPARCL1, RIN3, FBXL16, SLC25A19, LAMA4, HSPD1, PYCARD, ANTXR1, PHYHIP,
EIF4H, PHEX, PHKB, NFE2, S100A14, FLRT3, STAM, WNT16, CRELD1, NT5M, HEATR3, RPL38, SLC6A4, PDZRN3, ADGRB2, PSTPIP1, SEPTIN1, SLC16A11, MAP4, COL4A1, C5AR1, CD109, ECM1, KCNC1, ISLR2,
LGI4, SMARCAD1, DUSP1, CASS4, SNU13, CLASP1, RALA, SAMD5, RIF1, PALLD, ASPDH, DISP2, TPGS2, TBC1D15, IQCJ-SCHIP1, TMPRSS2, KLHL6, WWTR1, CDC25B, TMEM106B, CA1, LY6D, SGSM1, SLC25A22, TACR1,
ITSN1, EOGT, LARGE1, SEMA5A, MED21, CAPN5, SPRY4, PCTP, MPPED2, PCSK5, AAR2, ELK3, SLIT2, PDZK1IP1, NID2, FN1, POGLUT2, C7, CFAP65, NBL1, NT5C3A, MEOX2, RGS9, NCDN, AIP,
NDNF, AMTN, CHIC2, S100A9, SLC49A3, LRRC25, PDE3A, TUBB3, KLF15, JCHAIN, ITGA9, CYCS, IGFBP7, LSM4, PRKCQ, PLCG2, RAB20, ASPN, SEMA4F, TLDC2, CDHR4, TTPA, CYP46A1, POSTN, PSD4,
ITPKA, PROSER2, RAB37, RUNDC3A, RAB44, CIDEA, CDH11, SRXN1, AIFM3, TMEM141, TUBB4A, TMEM222, CIAO3, PRKAB1, ELOF1, TDRKH, ADAM12, TIMM21, HDHD5, NCF2, FIP1L1, BRSK2, GSTO1, FAT3, ADCY5,
MLC1, BMP5, MFN2, PROKR1, QKI, DAP, TTBK2, TEDC2, DPT, PSMD4, CTHRC1, MAP4K5, IL10RA, FAT4, IZUMO4, PRDX5, DIPK2A, ARL4A, FBXO6, SUPT4H1, KIF5A, OTUB1, TTC9, FREM1, TXN2,
SLC5A6, VSIR, CCDC157, SLC38A5, PRDM1, HDAC7, TEKT5, SERPINB1, SCUBE2, RAI14, FFAR2, FGD3, NUDT3, RSPH1, LXN, UVRAG, TTYH2, SMARCA1, IRF2BP2, COX6B1, ARG1, ADRA1A, PCP4, EMP1, PTGES3,
NAXE, NR3C1, GPT, AHSA1, AHNAK2, PACSIN1, UBXN2B, SDC2, SBDS, GIMAP4, SNCB, UBE2D1, ATP2B2, CD200, KLF16, RGS14, ATG101, AKIRIN2, AKR1B1, COL7A1, ADAMTS1, GALT, NFAM1, LRRTM4, CADM1,
EXTL2, DHCR24, RNF167, SERBP1, EDN3, APLP1, FERMT2, DPF1, NAT1, TANGO2, HEBP1, NCK1, SEC24D, NRP1, DYNLT3, RPL27, ZFYVE21, AIFM2, KLHL25, GP9, SUSD4, GYG1, FOSB, STXBP2, RNF128,
TMEM60, SNRPD3, LDB1, SCAMP2, RPL28, DTNB, EMILIN2, IGFBP2, SLC45A3, ARPC5, STARD13, SSUH2, ATP6V1B2, CAD, CYP2E1, THY1, ENTPD2, LRP2, VRK3, SLC32A1, LRRC23, SMIM22, MYCT1, TYMS, APOLD1,
BICC1, JPH3, GPC4, EZH1, FBXO2, CDH13, SELPLG, TMEM134, SKIL, SMIM12, SNAI2, EGLN3, SLC8A2, FRMD4A, CFAP100, BTD, CDK8, SH3RF1, CDC34, SH3PXD2A, FMNL1, TOM1, EXTL1, OAS1, KNDC1,
PHPT1, COTL1, EIF4A2, TBX5, MYO1B, LRRC36, COPRS, MASP1, CCNL2, RPH3A, PRDM5, ANP32B, CTDSP2, CDC50B, ERLEC1, STUB1, HYI, NAT2, MPRIP, COL4A3, VEGFD, BTG2, BLNK, ANKRD44, CITED2,
SGK1, PDE4B, SSBP4, MICOS10-NBL1, CD24, LMOD1, FOS, MGLL, LCN2, PITPNM1, UBA7, RACK1, ZNF821, MCL1, RPL35A, ELOVL7, OSGIN2, TKT, CTSD, GBE1, MAG, KRT18, CCDC22, UBA52, APH1A,
PSMD13, SHROOM4, EPB41L5, DSTN, P2RX1, PLS3, XPNPEP2, ITM2A, TMEM62, PFKL, RAD23B, SALL4, RPL13, MET, AKAP5, WWP2, SNRNP70, PLXNB1, GFAP, ARRDC1, ERI3, COX14, SLC25A20, ANKRD54, HECTD2,
STIM2, GRIN1, CCDC90B, COQ8B, CAPG, MPZL1, ACOT7, MACF1, SYTL1, GTF3A, RPL18, CDK14, YIPF5, RTKN2, CALM1, MVD, CCDC28B, FBP1, NRBF2, MEST, DLK1, LAMP3, NAT9, MRPS14, TALDO1,
SCG3, IRF3, MT-ATP8, ARHGDIG, ABCA3, CHI3L1, TSPAN14, ABHD1, CYYR1, PAIP1, THOC7, CAB39L, SLC2A13, STX1A, DRC12, GIGYF1, ARRDC3, DLG4, RPL34, MAPK13, MFAP2, CFAP410, AMPD2, CD3D, HMCES,
TSPAN6, CREM, GPC3, SEMA4A, MAT2A, SFR1, SPHK1, PIH1D1, RHBDD3, ERP44, CEND1, ENTPD4, FOXF1, LYZ, LUM, PAPPA2, DNAJB4, CPNE7, EDC4, TANK, SGCE, RAC2, CCT6A, TMEM243, ABCC2,
HYCC1, PTK2, TNPO2, ISCA1, TRPC6, COL6A1, SMIM20, ARL1, CPT1C, PLXNB3, WTAP, FBN1, CST7, RPS27A, LIN37, KIF13A, DPF2, COL15A1, RAC3, EGFL7, THEM6, FAM204A, HTRA1, SNAP91, SLITRK6,
TCIRG1, PGRMC1, AOC3, SUMO2, EDNRB, GAPDH, B3GAT1, CCDC59, RPSA2, FGF13, CPZ, TOGARAM1, ABI3BP, UCK1, SEMA6A, PEF1, PKM, EFCC1, TIMM23B, RIOK1, ADGRB1, NDC80, UNC5A, PLEKHJ1, TLR3,
LIPH, RBL1, PIGU, HPCAL1, NRROS, ACY3, MAD2L2, UBE2Q1, NKAIN1, NR2F2, PLOD2, RPL39, TRIB2, GAL, UBE3B, NOL9, NPTX1, PAG1, PRKCI, TCEAL8, SVBP, RPS11, DENND1C, HM13, PPIE,
POU2AF1, MAPK8IP2, ALOX5AP, LAMTOR2, SHANK1, APOBEC1, UGGT2, BMPER, SMC2, TRAFD1, LYVE1, WIF1, ROBO1, AOPEP, CCDC141, LIMK2, SLC31A1, LAMA3, NUP214, SH3BGRL3, KIFC2, FAM131A, PLPPR2, RAB5A, PDPN,
RYK, VAMP8, SPINK2, RHOBTB3, CERS4, ADAP2, FERMT3, MAML2, PFKFB4, SAP25, GRK6, PMPCA, PDIA3, MARCKS, TRIB3, CCDC146, CNIH1, TRAPPC1, PCDH17, ABCD1, SPON1, SLC8A3, MRPL28, ATXN7L3, DRAM1,
MEX3C, EPHX2, LSG1, TGFB2, ELP6, ARHGAP24, FBXO30, PIANP, GFRA3, SDS, GNAZ, GPR37L1, MYL9, RDX, EMP3, EEF1A2, RGS5, KIT, OLFML1, CDO1, EIF3F, DNASE1L2, METTL25, HHIP, MYO1F,
SLC6A7, SEPTIN2, FUT8, LOXL1, COL3A1, COL12A1, BCL2L15, PLEK, TFPI, SEMA3C, COXFA4L2, LAMC1, TEAD1, MMP2, RETN, PGGHG, SLA, RETREG2, NPM1, RPL24, EMID1, MAML3, SNAP25, MORC3, SNX5,
AP3S1, ERICH2, SERPINE1, ACTA2, UACA, PKP4, UQCRC1, S100A6, PLA2G15, ASS1, ABTB1, RGS1, SCFD1, TXNL4B, PLPP3, ANXA5, KDR, GMFG, PNO1, RTN1, VEGFA, MGST3, GUCY1B1, PFDN5, TLR2,
DOC2A, RHPN1, PSMD5, NOS3, ADGRG1, ERCC6L2, BCAN, SPTSSA, NECTIN3, MYO6, PCED1B, ADAMTS17, DDIT4, PCDH18, NAA60, TMEM139, PNP, CTTNBP2, UHMK1, PHLDA1, PCYT2, ODAD1, IL11RA, TERF1, APRT,
CD1D, GP1BB, CNTN3, SLC25A28, CAMK2N2, WNT2, SNX7, SLC17A7, S100A8, ATG2A, LAMA2, SNED1, ATP5MC1, FHL1, SCIN, ITGB7, ACTG2, IKBKE, PROK2, RHOB, DACH1, CFAP99, UBE2L6, STOML1, TP53INP2,
ADK, RUFY4, FZD6, ATF5, DYNLT4, EML3, PKN3, RGS4, COLEC12, JUN, SLC46A1, MED29, ROBO2, PGC, CHKB, SLC37A2, RESP18, EGFL6, SPRED2, TOR2A, PCNP, ABHD12, MAPRE3, NELL2, HAP1,
EPB41L2, CLN6, COL1A1, TMEM198, ERP29, MUL1, CNDP2, BNIP3, CNKSR1, NET1, ATAD1, CHSY1, HSF2, PAQR7, CTSF, IRX5, ZFYVE27, EMC8, THOC6, VPS16, WAS, RAP1GAP2, EGFLAM, PSPC1, RECK,
SEMA6B, SLC4A3, WDR25, SHISA2, CD63, LIMD2, G6PD, CHL1, CYP2S1, MAFG, MACROD1, SPTBN2, COL6A5, TREX1, CDPF1, ATG4D, SEC14L5, FBXO31, GORAB, ANXA2P2, RAF1, SH3BP2, IP6K1, TOPBP1, OLFM1,
DOK2, SLC7A5, CELSR2, YWHAB, AQP9, CD180, C5AR2, CES2, PPP1R14C, PON2, WNT5A, SLC19A2, PUS1, LRRN3, TRIL, TEKT2, TIMM23, SLC16A10, RPSA, TMEM94, TBC1D19, SPARC, GPAA1, SIPA1L2, PRXL2A,
ABHD17B, PLSCR4, TMEM41A, GPM6B, LIN7C, ALDH1A3, SCN2B, PLCB2, HTATIP2, PER3, LAPTM5, NUAK2, PREB, SERPINH1, AAMP, KCNIP2, ZFTA, ATG16L2, HCST, RPS17, COL4A5, UBE2E1, MZB1, SCRG1, F2R,
F3, SGO2, CLU, TP53BP2, PIK3CD, ARPC5L, RGS19, TOX3, SLC9A5, TMEM130, FBLN2, KIF1A, CLBA1, ARL6IP4, COLGALT2, STX12, SAAL1, MINDY1, ADAMTS19, ECM2, ANGPTL1, IGSF9, ADAMTS5, ASAH1, ADAM8,
GSTP1, NOL3, CNN3, RNF7, VWA5B2, PPIC, TKFC, NPY, SDR39U1, RPL31, NPR1, EXOSC2, CPLX1, OGN, CCNI, KLK4, GPR162, OTUD1, RPL27A, SRSF10, PTPRZ1, GALNT6, CPLX2, TMX1, PLVAP,
PLTP, KLF9, MYH10, TNFRSF11B, CACNG4, GSTM1, MMP14, ADGRL2, STEAP4, MAU2, MPDU1, CFAP57, TLL1, USP6NL, AKAP7, FGR, ARHGDIB, TRPV2, VAV1, UBE2A, COL6A3, SLC39A14, CASQ1, FGF7, KHDRBS1,
RPS6, RAB18, CTU2, FGFR1, LAT, EMCN, RCN2, ESM1, VILL, CDC37L1, SCARB2, G6PC3, ANXA2, DHX8, ACVR2A, LPAR1, ADAM15, ARFGAP2, AGPS, COL5A2, UROD, PLXNB2, PLK5, KHK, ARGLU1,
MRPS11, CNN1, PIEZO2, NEURL2, TBX4, PSAP, ARL2BP, COL27A1, HMGCS2, YPEL5, COL1A2, NPNT, SLC27A6, PSENEN, HAAO, TSPAN12, SEMA6D, NREP, TSHZ1, TAGLN, RPS3A, EIF3I, CCNE2, FARSA, NECAB3,
CASKIN1, PLEKHH2, PDE1B, AMPH, CMTM7, RAE1, SBF1, ANKRD13D, PSPH, MTMR2, ANGPT1, TCTN2, TRMT1L, EI24, SMAP2, SLC6A9, LAMC2, EEF1G, PFKP, LRRC73, ADAMTS7, RPS3, URI1, RPLP2, DOCK8,
TMEM86A, GPR132, CDKN2A, PRR15, DYRK2, SPINDOC, CDKN2D, SPSB2, TRAPPC14, PRNP, RPL29, CDHR3, STK3, RHOJ, GSTM5, MSLN, FSTL1, PDE5A, CRLF1, CCDC180, ROS1, TOB1, YES1, CD69, PHYHD1,
SEMA4D, AGTR1, DCBLD1, TBX21, DIPK1B, SRA1, HP1BP3, SESN3, LOXL2, DNAH2, SPRED1, NAGS, IFT140, ANK3, IGSF3, HMCN2, NBEAL2, NID1, DAG1, SLC6A12, ADAMTSL4, DACT1, ERRFI1, REV1, SH3BP1,
PLLP, IGSF10, PIAS2, ARHGAP25

Set: PMC9181267-mmc4.xls-FILTERED OLD-INFvsYOUNG-INF LUN-orthofinder Human Gene Names TOPORS
Study: PMC9181267
